Organism: Homo sapiens
Source: Enrichr library Rare Diseases AutoRIF ARCHS4 Predictions
Set type: genes associated with a disease
Resource: https://amp.pharm.mssm.edu/geneshot/

Genes (200):
A1BG, A1CF, AADAC, ABCB11, ABCB4, ABCG8, ACAA1, ACOT12, ACOX2, ACSL1, ACSM2A, ACSM2B, ACSM5, ADH1A, ADH1B, ADH1C, ADH4, ADH6, AFM, AGT, AGXT, AGXT2, AKR1C4, ALB, ALDH4A1,
AMBP, AMDHD1, ANG, ANGPTL3, AOX1, APCS, APOA5, APOC1, APOC2, APOC3, APOC4-APOC2, APOF, APOH, ARAP1, ARG1, ASGR2, BAAT, BCL3, BHMT, BHMT2, C1R, C1RL, C1S, C2, C3,
C3P1, C4A, C4B, C4BPA, C5, C6, C8A, C8B, C9, CD302, CES1, CFB, CFH, CFHR1, CFHR2, CFHR3, CFHR4, CFHR5, CFI, CPB2, CTDSP1, CYP27A1, CYP2A6, CYP2B6, CYP2C18,
CYP2C8, CYP2C9, CYP2D6, CYP2E1, CYP4A11, CYP4A22, CYP4F2, CYP4F3, CYP8B1, DPYS, EPHX1, F11, F12, F13B, F2, F5, F7, F9, FCN2, FGA, FGB, FGG, FGL1, FMO3, FMO5,
FTCD, FURIN, G6PC1, GBP7, GCKR, GJB1, GLYAT, GLYCTK, GNMT, GYS2, H6PD, HAL, HAO1, HAO2, HGD, HGFAC, HP, HPD, HPN, HPR, HPX, HRG, HSD17B6, IL13RA1, INHBC,
ITIH1, ITIH3, ITIH4, KNG1, LPA, LRG1, MASP2, MAT1A, MBL2, MGAT1, MST1, MTND4P20, NAT2, NR1H4, NR1I2, NUCB1, OGFR, ORM1, ORM2, OTC, PAH, PARP10, PCK1, PCK2, PGLYRP2,
PLG, PLGLB2, PON1, POR, PROC, PRODH2, RBP5, RP4-608O15.3, RP5-966M1.6, RXRA, SAA4, SBNO2, SDS, SEC16B, SELENOP, SERPINA1, SERPINA4, SERPINC1, SERPIND1, SERPINF2, SERPING1, SLC10A1, SLC22A1, SLC22A10, SLC22A7,
SLC25A47, SLC28A1, SLC2A2, SLC38A3, SLCO1B1, STAT6, SUN2, TAT, TBC1D2B, TDO2, TF, TGOLN2, TMBIM1, TMEM127, TMEM176A, TMPRSS6, TMT1A, UGT1A3, UGT1A4, UGT2B10, UGT2B4, UGT2B7, UROC1, VNN1, VTN

Gene list: Hereditary angioedema
